establishment of protein localization to membrane (GO:0090150)
Drosophila melanogaster, FlyEnrichr library GO Biological Process 2018

Set type: genes annotated to a Gene Ontology biological process

Genes (38):
Nsf2, cora, Atg4a, Sys1, CG17287, Rab3GAP1, CG4483, boca, sau, CG5447, Dnz1, CG18810, CG17075, CG4676, Sec6, CG13029, CG17197, Arfrp1, CG17195, CG10344, CG31495, CG1407, CG5196, GABPI, wls,
Sec8, Sec5, Patsas, Arf1, Sec71, CG9356, CG8314, CG7083, CG17196, app, comt, CG4956, CG17198
